Organism: Caenorhabditis elegans
Source: Gene Ontology annotations
Aspect: cellular component
Evidence codes: IBA biological aspect of ancestor

Genes annotated directly (1):
- gtf-2H2C (General transcription factor IIH subunit 2): part of, IBA

GO term: core TFIIH complex portion of holo TFIIH complex
The core TFIIH complex when it is part of the general transcription factor TFIIH.
Identifier: GO:0000438
Synonyms: SSL2-core TFIIH complex portion of holo TFIIH complex
Parent terms: is a transcription factor TFIIH core complex; part of transcription factor TFIIH holo complex
